Organism: Rattus norvegicus
Source: Alliance of Genome Resources disease annotations
Evidence codes: IEA electronic annotation

Associated genes (1):
- Cnp (2',3'-cyclic nucleotide 3' phosphodiesterase): implicated via orthology, IEA based on CNP (Hsa)

Disease: hypomyelinating leukodystrophy 20
A hypomyelinating leukodystrophy characterized by progressive loss of developmental milestones starting at about 12 to 16 months of age after normal early development that has material basis in homozygous or compound heterozygous mutation in CNP on chromosome 17q21.2.
Identifier: DOID:0112153
Synonyms: CNP-RELATED CONDITION; HLD20
Parent terms: is a autosomal recessive disease; is a hypomyelinating leukodystrophy
